RAB20 (Homo sapiens): relations recorded in curated interaction databases

RAB20 interacts with ALKBH1 (BioGRID) [PMID 33961781]; ANKRD13D (BioGRID) [PMID 33961781]; BCL10 (BioGRID) [PMID 33961781]; CHM (BioGRID) [PMID 33961781]; CHML (BioGRID) [PMID 33961781]; CTU2 (BioGRID) [PMID 33961781]; INF2 (BioGRID) [PMID 33961781]; MAGEB10 (BioGRID) [PMID 33961781]; NPC1 (BioGRID) [PMID 33144569]; NXF1 (BioGRID) [PMID 22658674]; PGGT1B (BioGRID) [PMID 33961781]; RAB1A (IntAct) [PMID 22939626]; RABGGTA (BioGRID) [PMID 33961781]; RAP1GDS1 (BioGRID) [PMID 33961781]; RIGI (BioGRID) [PMID 32513696]; RIOX2 (BioGRID) [PMID 33961781]; SPATA20 (BioGRID) [PMID 33961781]; TFCP2 (BioGRID) [PMID 33961781]; UBP1 (BioGRID) [PMID 33961781].